Transcription factor: NKX2-1 (NK2 homeobox 1)
Species: Homo sapiens
Database: TransmiR v3, literature

Activated microRNAs (2):
- hsa-mir-32: PMID 23625920
- hsa-mir-33a: PMID 23625920
